RNGTT
Homo sapiens, miEAA, miRTarBase mature

microRNAs (2):
hsa-miR-20a-5p hsa-miR-25-3p
